GRB2
Homo sapiens, Enrichr library BioPlex 2017

Set type: proteins that physically interact with the named protein or belong to its complex
Resource: http://bioplex.hms.harvard.edu/

Genes (47):
ARAP1 ASAP1 ASAP2 BCR CBL CBLB CYLD DNM1 DNM2 DNM3 DOCK1 DOCK4 DOCK5 ELMO2 ERRFI1 GAB1 GAB2 GAREM1 GAREM2 MAP4K5 MVB12A NCKIPSD NKX2-5 PEAK1 PIK3AP1
PIK3C2B PIK3CA PIK3CB PTPN11 PTPN23 PTPRA RAC1 SNX18 SOS1 SOS2 SPATA2L STAMBP SYNJ1 THEMIS TNK2 VPS28 VPS37B WASL WIPF1 WIPF2 WIPF3 ZMYM6
